# nuclear RNA export factor complex

Organism: Mus musculus
Source: Gene Ontology annotations
Aspect: cellular component
Evidence codes: IEA electronic annotation; ISO sequence orthology

A protein complex that contains two proteins (know in several organisms, including Drosophila, as NXF1 and NXF2) and is required for the export of the majority of mRNAs from the nucleus to the cytoplasm; localized in the nucleoplasm and at both the nucleoplasmic and cytoplasmic faces of the nuclear pore complex; shuttles between the nucleus and the cytoplasm.

Genes annotated directly (6):
- Nxf1 (nuclear RNA export factor 1): part of, IEA; ISO
- Nxf2 (nuclear RNA export factor 2): part of, ISO
- Nxf3 (nuclear RNA export factor 3): part of, ISO
- Nxf7 (nuclear RNA export factor 7): part of, ISO
- Nxt1 (NTF2-related export protein 1): part of, IEA; ISO
- Nxt2 (nuclear transport factor 2-like export factor 2): part of, IEA; ISO

Identifier: GO:0042272
Synonyms: Mex67-Mtr2 complex; NXF1-NXT1 complex; TAP-p15 complex
Parent terms: is a nuclear protein-containing complex
